Transcription factor: Atf6 (activating transcription factor 6)
Species: Mus musculus
Database: DoRothEA
Confidence scale: A (highest, curated) to E (lowest, predicted from motifs or co-expression)

Confidence A, positive mode of regulation (10):
- Atp2a2 (ATPase, Ca++ transporting, cardiac muscle, slow twitch 2)
- Calr (calreticulin)
- Ddit3 (DNA-damage inducible transcript 3)
- Dnajc3 (DnaJ heat shock protein family (Hsp40) member C3)
- Hsp90b1 (heat shock protein 90, beta (Grp94), member 1)
- Hspa5 (heat shock protein family A (Hsp70) member 5)
- Rtn3 (reticulon 3)
- Sel1l (sel-1 suppressor of lin-12-like (C. elegans))
- Srf (serum response factor)
- Xbp1 (X-box binding protein 1)
